Organism: Homo sapiens
Source: Harmonizome dataset PFOCR Pathway Figure Associations 2023
Set type: pathway

Genes (11):
- CYLD (CYLD lysine 63 deubiquitinase)
- FADD (Fas associated via death domain)
- IRF3 (interferon regulatory factor 3)
- IRF7 (interferon regulatory factor 7)
- ISG15 (ISG15 ubiquitin like modifier)
- NLRX1 (NLR family member X1)
- RNF125 (ring finger protein 125)
- TBK1 (TANK binding kinase 1)
- TRAF3 (TNF receptor associated factor 3)
- TRAF6 (TNF receptor associated factor 6)
- TRIM25 (tripartite motif containing 25)

Gene set: PMC2575845__F1
RLR signaling pathway and its negative regulatory molecules (Pathway Figure Optical Character Recognition, )
Study: PMC2575845
Link: https://pfocr.wikipathways.org/figures/PMC2575845__F1.html
